Organism: Homo sapiens
Source: Rat Genome Database disease ontology annotations
Evidence codes: IAGP association of genotype and phenotype; IDA direct assay; ISS sequence or structural similarity

Genes annotated directly (3):
- CTLA4 (cytotoxic T-lymphocyte associated protein 4): susceptibility, IAGP PMID:11167807
- MYD88 (MYD88 innate immune signal transduction adaptor): ISS from MouseDO
- NEFH (neurofilament heavy chain): IDA PMID:12536221

Further genes annotated to more specific terms (2):
- IL1A (interleukin 1 alpha)
- IL1RN (interleukin 1 receptor antagonist)

Disease: monoclonal gammopathy of uncertain significance
A blood protein disease that is characterized by the presence of an abnormal protein called monoclonal protein in the blood.
Identifier: DOID:7442
Synonyms: benign monoclonal gammopathies; benign monoclonal gammopathy; MGUS; monoclonal gammopathy of undetermined significance
Parent terms: is a plasma cell neoplasm; is a Paraproteinemias; is a Hypergammaglobulinemia
Child terms with annotated genes: Schnitzler syndrome (2)
